# polyamine:proton antiporter activity

Organism: Macaca mulatta
Source: Gene Ontology annotations
Aspect: molecular function
Evidence codes: IEA electronic annotation

Enables the transfer of a solute or solutes from one side of a membrane to the other according to the reaction: H+(out) + polyamine(in) = H+(in) + polyamine(out).

Genes annotated directly (1):
- SLC18B1 (solute carrier family 18 member B1): enables, IEA

Identifier: GO:0015312
Synonyms: polyamine:hydrogen antiporter activity
Parent terms: is a proton transmembrane transporter activity; is a polyamine transmembrane transporter activity; is a antiporter activity
